# ICD10:Q796

Organism: Homo sapiens
Source: DISEASES (Jensen lab), knowledge channel; confidence from 1 to 5

Genes annotated directly (4):
- COL12A1 (collagen type XII alpha 1 chain): confidence 5, MedlinePlus
- PRDM5 (PR/SET domain 5): confidence 5, MedlinePlus
- THBS2 (thrombospondin 2): confidence 4, UniProtKB-KW
- ZNF469 (zinc finger protein 469): confidence 5, MedlinePlus

Genes annotated directly: confidence 5, MedlinePlus | confidence 4, UniProtKB-KW (17):
ADAMTS2 AEBP1 B3GALT6 B4GALT7 C1R C1S CHST14 COL1A1 COL1A2 COL3A1 COL5A1 COL5A2 DSE FKBP14 PLOD1 SLC39A13 TNXB
